# GOBP_NEGATIVE_REGULATION_OF_ALPHA_BETA_T_CELL_ACTIVATION

Organism: Homo sapiens
Source: MSigDB 2026.2.Hs, GO biological process

negative regulation of alpha-beta T cell activation

Members (41):
- ANXA1 (annexin A1)
- ARG2 (arginase 2)
- ASCL2 (achaete-scute family bHLH transcription factor 2)
- CBFB (core-binding factor subunit beta)
- CD274 (CD274 molecule)
- CD300A (CD300a molecule)
- CD69 (CD69 molecule)
- DAPL1 (death associated protein like 1)
- FOXP3 (forkhead box P3)
- GLI3 (GLI family zinc finger 3)
- HFE (homeostatic iron regulator)
- HMGB1 (high mobility group box 1)
- IHH (Indian hedgehog signaling molecule)
- IL2 (interleukin 2)
- JAK3 (Janus kinase 3)
- LGALS1 (galectin 1)
- LGALS3 (galectin 3)
- LGALS9 (galectin 9)
- LGALS9B (galectin 9B)
- LGALS9C (galectin 9C)
- LILRB1 (leukocyte immunoglobulin like receptor B1)
- LOXL3 (lysyl oxidase like 3)
- RC3H1 (ring finger and CCCH-type domains 1)
- RC3H2 (ring finger and CCCH-type domains 2)
- RUNX1 (RUNX family transcription factor 1)
- RUNX3 (RUNX family transcription factor 3)
- SLC4A2 (solute carrier family 4 member 2)
- SMAD7 (SMAD family member 7)
- SOCS1 (suppressor of cytokine signaling 1)
- SOCS5 (suppressor of cytokine signaling 5)
- STAT5A (signal transducer and activator of transcription 5A)
- TARM1 (T cell-interacting, activating receptor on myeloid cells 1)
- TBX21 (T-box transcription factor 21)
- TNFRSF14 (TNF receptor superfamily member 14)
- TNFSF18 (TNF superfamily member 18)
- TNFSF4 (TNF superfamily member 4)
- TWSG1 (twisted gastrulation BMP signaling modulator 1)
- VSIR (V-set immunoregulatory receptor)
- XCL1 (X-C motif chemokine ligand 1)
- ZBTB7B (zinc finger and BTB domain containing 7B)
- ZC3H12A (zinc finger CCCH-type containing 12A)

Exact source: GO:0046636
